Organism: Homo sapiens
Source: Harmonizome dataset DisGeNET Gene-Disease Associations
Set type: disease
Association: gene-disease associations curated from genetic association studies
Measurement: genetic association by data aggregation from genome-wide association and other genetic association studies

Genes (7):
- APRT (adenine phosphoribosyltransferase)
- MFAP1 (microfibril associated protein 1)
- COX8A (cytochrome c oxidase subunit 8A)
- PHKG2 (phosphorylase kinase catalytic subunit gamma 2)
- PHKA2 (phosphorylase kinase regulatory subunit alpha 2)
- G6PC1 (glucose-6-phosphatase catalytic subunit 1)
- PHKB (phosphorylase kinase regulatory subunit beta)

Gene set: Deficiency Of Phosphorylase Kinase
Link: https://www.disgenet.org/browser/0/1/0/C1291390
